# regulation of phosphorylation (GO:0042325)

Organism: Caenorhabditis elegans
Source: WormEnrichr library GO Biological Process GeneRIF Predicted zscore
Set type: genes predicted for the term from their co-expression with genes already linked to it

Genes (200):
acr-5 akap-1 ama-1 amt-3 arcp-1 attf-3 B0546.3 bris-1 C03H5.6 cab-1 cdh-1 cfi-1 cha-1 ckr-2 clh-2 cmtr-1 daf-37 daf-4 daf-5 denn-4 dgk-1 dgk-3 dgk-4 dgk-5 dhhc-8
dkf-2 dmsr-8 dop-2 dop-5 dpy-28 dyn-1 eat-4 eat-6 egl-10 egl-2 egl-21 egl-4 egl-8 epg-5 F10E7.9 F32B5.7 F54C8.6 F54C9.7 F54G2.1 fmil-1 fnip-2 frpr-19 gap-1 gbb-1 gck-4
gei-17 gei-8 glb-25 glc-3 gpb-1 gpcp-1 hda-4 hecd-1 hpo-11 ida-1 ilcr-1 itsn-1 jac-1 jip-1 jnk-1 K11H12.9 kcnl-3 klp-4 kvs-3 let-711 let-765 lev-10 lgc-56 lin-14 lin-59
lst-6 magi-1 magu-1 mca-3 mep-1 mfsd-6 mgl-2 mgl-3 mig-38 mpz-1 mtm-10 mtm-3 ncx-4 nep-11 nhl-2 nhr-6 nhr-88 nkb-1 nrsn-1 nrx-1 nte-1 nxf-1 olrn-1 par-1 pde-1
pde-2 pde-3 phkg-1 pis-1 plc-1 pll-1 plx-1 pmr-1 pqn-65 pqn-87 prhg-1 ptp-3 qui-1 R10F2.5 rabx-5 rbc-1 rbc-2 rbf-1 rga-9 rimb-1 rpi-2 rpm-1 sax-7 scc-2 scpr-1
sea-2 sel-2 ser-1 set-16 skn-1 slo-1 sma-9 snf-6 ssl-1 sul-2 syg-1 T04C9.1 T24B8.7 T28B11.1 T28D6.5 tba-5 tbc-14 tbc-17 tbc-8 ten-1 tftc-1 tlk-1 toe-4 trk-1 trp-2
trp-4 trpp-9 tsct-2 tsg-101 ttc-7 tub-2 twk-2 twk-39 tyra-3 unc-10 unc-103 unc-104 unc-11 unc-13 unc-16 unc-18 unc-2 unc-26 unc-31 unc-32 unc-33 unc-34 unc-40 unc-44 unc-51
unc-53 unc-7 unc-73 unc-79 unc-80 vab-1 vps-15 vps-50 wdfy-3 wve-1 Y39G10AR.11 Y50D7A.8 Y51F10.3 Y54G2A.26 Y71F9B.6 Y71G10AR.4 Y71G12B.13 Y71H2B.8 Y75B8A.13 Y79H2A.3 zfh-2 zfp-1 ZK721.3 zoo-1 ztf-7
